# apoptotic process

Organism: Gallus gallus
Source: Gene Ontology annotations
Aspect: biological process
Evidence codes: IBA biological aspect of ancestor; IDA direct assay; IEA electronic annotation; IMP mutant phenotype; ISA sequence alignment; ISS sequence or structural similarity; TAS traceable author statement

A programmed cell death process which begins when a cell receives an internal (e.g. DNA damage) or external signal (e.g. an extracellular death ligand), and proceeds through a series of biochemical events (signaling pathway phase) which trigger an execution phase. The execution phase is the last step of an apoptotic process, and is typically characterized by rounding-up of the cell, retraction of pseudopodes, reduction of cellular volume (pyknosis), chromatin condensation, nuclear fragmentation (karyorrhexis), plasma membrane blebbing and fragmentation of the cell into apoptotic bodies. When the execution phase is completed, the cell has died.

Genes annotated directly (6):
- STK4 (serine/threonine kinase 4): involved in, IEA; ISS
- EXFABP (extracellular fatty acid-binding protein): involved in, IMP PMID:12891703; IDA PMID:15455366
- WNT1 (Wnt family member 1): involved in, TAS PMID:15254905
- CASP6 (caspase 6): involved in, IMP PMID:11953316; IBA
- SFRP2 (secreted frizzled related protein 2): involved in, TAS PMID:15254905
- TGFBR2 (transforming growth factor beta receptor 2): involved in, ISA PMID:8167376

Genes annotated directly: involved in, IEA (60):
- APAF1 (apoptotic peptidase activating factor 1)
- ATF2 (activating transcription factor 2)
- BAK1 (BCL2 antagonist/killer 1)
- BCL10 (BCL10 immune signaling adaptor)
- BCL2L13 (BCL2 like 13)
- BIK (BCL2 interacting killer)
- BIRC6 (baculoviral IAP repeat containing 6)
- BMF (Bcl2 modifying factor)
- BOK (BCL2 family apoptosis regulator BOK)
- BRAT1 (BRCA1 associated ATM activator 1)
- BRE (brain and reproductive organ-expressed (TNFRSF1A modulator))
- CASP18 (caspase 18)
- CIB1 (calcium and integrin binding family member 1)
- CTSC (cathepsin C)
- CTSH (cathepsin H)
- CUL1 (cullin 1)
- CUL3 (cullin 3)
- DAP3 (death associated protein 3)
- DAPK1 (death-associated protein kinase 1)
- DFFB (DNA fragmentation factor subunit beta)
- DIABLO (diablo IAP-binding mitochondrial protein)
- EMP1 (epithelial membrane protein 1)
- EMP2 (epithelial membrane protein 2)
- EP300 (E1A binding protein p300)
- ERCC3 (ERCC excision repair 3, TFIIH core complex helicase subunit)
- FADD (Fas associated via death domain)
- FAS (Fas cell surface death receptor)
- FASTKD2 (FAST kinase domains 2)
- FOXO1 (forkhead box O1)
- GRAMD4 (GRAM domain containing 4)
- GZMM (granzyme M)
- IRF1 (interferon regulatory factor 1)
- LOC121107542 (death effector domain-containing protein)
- LOC378902 (death domain-containing tumor necrosis factor receptor superfamily member 23)
- LRRC27 (leucine rich repeat containing 27)
- MCM2 (minichromosome maintenance complex component 2)
- MDM2 (MDM2 proto-oncogene)
- MELK (maternal embryonic leucine zipper kinase)
- MYD88 (MYD88 innate immune signal transduction adaptor)
- NKX3-1 (NK3 homeobox 1)
- NOTCH2 (notch 2)
- NSG1 (neuronal vesicle trafficking associated 1)
- OGT (O-linked N-acetylglucosamine (GlcNAc) transferase)
- PAK5 (p21 (RAC1) activated kinase 5)
- PARP1 (poly(ADP-ribose) polymerase 1)
- PAWR (pro-apoptotic WT1 regulator)
- PBLD (phenazine biosynthesis like protein domain containing)
- PDCD6 (programmed cell death 6)
- PLSCR1 (phospholipid scramblase 1)
- PMAIP1 (phorbol-12-myristate-13-acetate-induced protein 1)
- PRICKLE1 (prickle planar cell polarity protein 1)
- RB1 (RB transcriptional corepressor 1)
- RNF152 (ring finger protein 152)
- SAV1 (salvador family WW domain containing protein 1)
- TBX2 (T-box transcription factor 2)
- TNFRSF21 (TNF receptor superfamily member 21)
- TP53 (tumor protein p53)
- TP53I3 (tumor protein p53 inducible protein 3)
- TP63 (tumor protein p63)
- TP73 (tumor protein p73)

Genes annotated directly: involved in, IEA; IBA (4):
CASP8, CIDEA, CIDEC, DFFA

Genes annotated directly: involved in, IBA; IEA (5):
A0A8V0ZGA5 CASP7 RELT CYFIP2 AIFM1

Genes annotated directly: involved in, IBA (5):
BNIP2 CASP2 DDIT4 PDCD2L TCHP

Further genes annotated to more specific terms (166):
PDE3A, NR3C1, FAP, ANXA6, DAP, BCL2, QRICH1, PMLL, SLC1A1, GGCT, XKR7, PDK1, ACVR1C, BRSK1, ZNF622, LMBR1L, TNFRSF10B, TGFB2, NAIF1, TMEM109, A0A8V0XAB0, ATM, FAM162A, RHOT1, INFG,
ERBB3, VPS35, STK11, CHAC1, GLI3, TAOK1, MLLT11, MYBBP1A, A0A8V0ZC85, ACVR1B, SIVA1, MCL1, FAM162BL, SELENOK, LAPTM5, PPP1R13B, ERN2, CYP1B1, NGFR, STK24, DNASE2B, SGPL1, VPS54, BCL2L1, TOPORS,
DNASE1L3, CAPN10, RHOT2, REL, THEM4, NPR2, DIDO1, TSC2, ERN1, RYR2, NFKBIZ, DDX5, SHH, ZPR1, CASP3, PML, E2F1, ENDOG, UACA, CHEK2, HSPD1, XKR8, PTPMT1, RPS27L, A0A8V0XIN7,
ACAA2, TOP2A, CAV1, XKR6, GSKIP, CARD9, HIP1, LOC107050199, AEN, LONRF2, DAPK2, HIP1R, TRADD, ATP2A3, IFI27L2, CRADD, PLEKHO2, HIC2, IKBKE, USP28, DYRK2, BLOC1S2, CRIP1, SIRT1, SIX3,
DICER1, CRIP2, INHBA, ATG3, TM2D1, CEBPB, CDIP1, POU4F1, PDCD10, NGF, ATN1, GAPDH, BAP1, HIC1, DNAJC10, BNIP1, XKR4, SCRIB, FNIP2, CTSD, SIK1, DAB2IP, TNFSF10, HTRA2, EPHA2,
CTSB, BNIP3, MAP3K5, TMEM117, ERBB4, AATK, SLIT3, VDAC2, CDK5RAP3, IL12A, JMY, SLIT2, ATF4, DNM1L, TNFRSF1B, CASP8AP2, TP53BP2, HIPK2, FASLG, CARD8, GSN, ITGAV, EXOG, APOPT1, AIFM2,
PRKDC, ITPR1, ARL6IP5, SFN, P2RX4, BCL2L10, RNF41, TRPC5, SNW1, STK25, FGFR3, CECR2, ERO1A, A0A8V0XJM7, BID, BMPR2

Identifier: GO:0006915
Synonyms: apoptotic cell death; apoptotic programmed cell death; programmed cell death by apoptosis
Parent terms: is a programmed cell death
Child terms with annotated genes: inflammatory cell apoptotic process (1); apoptotic mitochondrial changes (27); myeloid cell apoptotic process (2); glial cell apoptotic process (1); anoikis (4); neuron apoptotic process (19); leukocyte apoptotic process (10); endothelial cell apoptotic process (1); apoptotic signaling pathway (128); execution phase of apoptosis (29); apoptotic process in response to mitochondrial fragmentation (1); melanocyte apoptotic process (1); apoptotic process involved in development (11); epithelial cell apoptotic process (8)
